Organism: Homo sapiens
Source: Harmonizome dataset HMDB Metabolites of Enzymes
Set type: metabolite
Association: protein-metabolite associations by manual literature curation
Measurement: association by literature curation

Genes (34):
- APOA1 (apolipoprotein A1)
- APOA4 (apolipoprotein A4)
- APOA5 (apolipoprotein A5)
- APOB (apolipoprotein B)
- APOC3 (apolipoprotein C3)
- APOE (apolipoprotein E)
- CD36 (CD36 molecule (CD36 blood group))
- CEL (carboxyl ester lipase)
- CES1 (carboxylesterase 1)
- CETP (cholesteryl ester transfer protein)
- CPT1A (carnitine palmitoyltransferase 1A)
- CPT1B (carnitine palmitoyltransferase 1B)
- CPT2 (carnitine palmitoyltransferase 2)
- DGAT1 (diacylglycerol O-acyltransferase 1)
- DGAT2 (diacylglycerol O-acyltransferase 2)
- LIPA (lipase A, lysosomal acid type)
- LIPC (lipase C, hepatic type)
- LIPE (lipase E, hormone sensitive type)
- LIPF (lipase F, gastric type)
- LIPG (lipase G, endothelial type)
- LPL (lipoprotein lipase)
- MGLL (monoglyceride lipase)
- MOGAT1 (monoacylglycerol O-acyltransferase 1)
- MOGAT2 (monoacylglycerol O-acyltransferase 2)
- MOGAT3 (monoacylglycerol O-acyltransferase 3)
- MTTP (microsomal triglyceride transfer protein)
- P4HB (prolyl 4-hydroxylase subunit beta)
- PLB1 (phospholipase B1)
- PNLIP (pancreatic lipase)
- PNLIPRP1 (pancreatic lipase related protein 1)
- PNLIPRP2 (pancreatic lipase related protein 2 (gene/pseudogene))
- PNPLA3 (patatin like domain 3, 1-acylglycerol-3-phosphate O-acyltransferase)
- PNPLA4 (patatin like domain 4, phospholipase and triacylglycerol lipase)
- SLC27A1 (solute carrier family 27 member 1)

Set: TG(20:0/18:4(6Z,9Z,12Z,15Z)/18:3(9Z,12Z,15Z))
Link: http://www.hmdb.ca/metabolites/HMDB46120
